Organism: Schizosaccharomyces pombe
Source: Gene Ontology annotations
Aspect: cellular component
Evidence codes: IDA direct assay

Genes annotated directly (3):
- alp7 (kinetochore-associated protein Alp7): is active in, IDA (existence overlaps mitotic M phase) PMID:25057016
- csi1 (protein Csi1): is active in, IDA (existence overlaps mitotic M phase) PMID:25057016
- dis1 (TOG/XMAP215 microtubule plus end tracking polymerase Dis1): is active in, IDA (existence overlaps mitotic anaphase B) PMID:34080538

GO term: mitotic spindle pole
Either of the ends of a mitotic spindle, a spindle that forms as part of mitosis, where spindle microtubules are organized; usually contains a microtubule organizing center and accessory molecules, spindle microtubules and astral microtubules.
Identifier: GO:0097431
Parent terms: is a spindle pole; part of mitotic spindle
